Compound: PD139633
Species: Homo sapiens
Database: Probes & Drugs

Targets (4):
- TGM3 (transglutaminase 3): covalent
- TGM1 (transglutaminase 1): biochemical pActivity 5.31
- F13A1 (coagulation factor XIII A chain): covalent; biochemical pActivity 6.37
- TGM2 (transglutaminase 2): covalent; biochemical pActivity 6.21; cellular pActivity 6.21
